Organism: Caenorhabditis elegans
Source: Alliance of Genome Resources disease annotations
Evidence codes: IEA electronic annotation

Associated genes (8):
- gcy-14 (Receptor-type guanylate cyclase gcy-14): implicated via orthology, IEA based on GUCY2D (Hsa)
- gcy-27 (Receptor-type guanylate cyclase gcy-27): implicated via orthology, IEA based on GUCY2D (Hsa)
- gcy-22 (Receptor-type guanylate cyclase gcy-22): implicated via orthology, IEA based on GUCY2D (Hsa)
- gcy-2 (pseudo): implicated via orthology, IEA based on GUCY2D (Hsa)
- gcy-3 (Guanylate cyclase;Receptor-type guanylate cyclase gcy-3): implicated via orthology, IEA based on GUCY2D (Hsa)
- odr-1 (guanylate cyclase): implicated via orthology, IEA based on GUCY2D (Hsa)
- gcy-20 (Receptor-type guanylate cyclase gcy-20): implicated via orthology, IEA based on GUCY2D (Hsa)
- gcy-1 (Receptor-type guanylate cyclase gcy-1): implicated via orthology, IEA based on GUCY2D (Hsa)

Disease: choroidal sclerosis
Identifier: DOID:980
Synonyms: CACD; CACD1; central areolar choroidal dystrophy; central areolar choroidal dystrophy 1; central areolar choroidal sclerosis; choroidal degenerations
Parent terms: is a choroid disease; is a eye degenerative disease
